Organism: Homo sapiens
Source: miEAA, GO Annotations indirect mature

microRNAs (14):
- hsa-let-7e-5p
- hsa-miR-107
- hsa-miR-10b-5p
- hsa-miR-193a-3p
- hsa-miR-193b-3p
- hsa-miR-19a-3p
- hsa-miR-19b-3p
- hsa-miR-20a-3p
- hsa-miR-27a-3p
- hsa-miR-27b-3p
- hsa-miR-370-3p
- hsa-miR-374a-5p
- hsa-miR-514a-5p
- hsa-miR-9-5p

microRNA set: forebrain astrocyte development (GO:0021897)
